GO term: post-translational protein modification
Species: Caenorhabditis elegans
Database: Gene Ontology annotations
Description: The process of covalently altering one or more amino acids in a protein after the protein has been completely translated and released from the ribosome.
Identifier: GO:0043687
Synonyms: post-translational amino acid modification; post-translational modification; posttranslational amino acid modification; posttranslational modification; posttranslational protein modification; PTM
Parent terms: is a protein modification process
Child terms with annotated genes: protein modification by small protein conjugation or removal (230)
Aspect: biological process
Evidence codes: IBA biological aspect of ancestor

Genes annotated directly (1):
- stt-3 (Dolichyl-diphosphooligosaccharide--protein glycosyltransferase subunit stt-3): involved in, IBA

Further genes annotated to more specific terms (230):
apc-11 usp-14 ubh-3 peli-1 duo-3 ufl-1 pdr-1 tut-1 cul-2 Y49F6B.9 trul-1 cand-1 uba-1 kel-8 T22F3.2 F52C6.2 csa-1 sli-1 ubc-16 Y67D2.2 ubc-3 ubc-13 duo-1 C34F6.9 Y92H12A.2
usp-50 Y54E10A.11 ubc-14 ubc-21 uev-2 ZK993.2 ned-8 cyld-1 ulp-2 josd-1 usp-33 urm-1 skr-18 ZK993.5 bath-40 skr-7 rbx-2 atx-3 C28G1.10 grif-1 ubh-2 ubc-24 nhl-1 marc-1 ubc-25
ulp-4 madd-2 ubh-4 hecd-1 F10G7.10 C34F6.7 apc-10 brd-1 C16C8.4 ubr-1 brc-1 ulp-3 rnf-113 T05H10.1 ubr-5 mat-3 uba-2 T20F5.7 math-33 plr-1 such-1 gfi-3 spop-1 herc-1 Y71F9AL.10
usp-4 csn-5 cpna-1 fem-1 ubc-8 uev-1 bath-42 moc-3 brap-2 rfp-1 skr-15 ZK1248.11 F07A11.4 atg-7 dre-1 kcmf-1 T20F5.6 cul-6 let-70 F35B3.3 mel-26 cul-3 ari-1.2 ufd-2 marc-6
cul-1 cpna-2 aos-1 Y105E8A.14 bath-41 rpm-1 ari-1.3 otub-2 cul-5 eipr-1 ubc-6 ari-1.1 dcn-1 F52C6.3 cdc-26 trim-21 ulp-5 ubc-26 usp-46 C16C8.16 mfb-1 F56D2.2 rnf-121 skr-19 emb-27
ubc-7 ddb-1 znf-598 eel-1 usp-39 C06A5.8 rfl-1 C16C8.14 T01G5.7 Y71H2AM.3 ufc-1 usp-3 ubc-20 usp28 marc-5 miz-1 spat-3 ulp-1 skr-17 oxi-1 gei-17 rle-1 ubc-19 rnf-5 prx-10
T24B8.7 cyk-3 rbx-1 zif-1 ubq-1 dcaf-13 swah-1 cyn-4 ari-2 C17H11.6 arc-1 etc-1 emb-30 C16C8.20 T05A12.4 dcaf-1 C04E6.5 mib-1 ubc-1 emb-1 ubh-1 skr-4 rbpl-1 cul-4 F59E12.6
C45G7.4 rnf-1 skr-2 wwp-1 Y38F1A.2 bath-15 marc-4 siah-1 vhl-1 skr-5 rps-27A C36B1.9 cif-1 uba-5 smo-1 usp-5 fsn-1 apc-2 hrdl-1 apc-1 ari-1.4 sel-11 skr-10 ula-1 tut-2
usp-48 uev-3 F56D2.5 ufm-1 marc-2 csn-1 prp-19 otub-1 C55A6.1 ubq-2 H12I13.1 H05L14.2 F14D2.11 mgrn-1 csn-2 lep-2 skr-3 toe-4 glo-4 mat-1 ubc-9 ubc-12 skr-16 ubc-22 prx-12
ubc-18 hecw-1 skr-14 skr-20 marc-3
